BAG2 (Homo sapiens): relations recorded in MSigDB transcription factor motif sets

BAG2 has its expression controlled by BACH1; JUN; LEF1; NFE2; NFE2L2.